Organism: Homo sapiens
Source: miEAA, NPInter mature

microRNAs (2):
- hsa-miR-33a-3p
- hsa-miR-33b-3p

microRNA set: STARD4-AS1
